# Enterocytes, Epithelium

Organism: Mus musculus
Source: singleCellBase
Tissue: Epithelium

Markers, PMID 32404436 (1):
- Ace2 (angiotensin converting enzyme 2)

Papers: TMPRSS2 and TMPRSS4 promote SARS-CoV-2 infection of Human small intestinal enterocytes
